ZNF25 (zinc finger protein 25)
Homo sapiens, ChEA3 tissue library, breast

Content: genes co-expressed with the factor in samples of this tissue

Co-expressed genes (300):
DAB2, ARB2A, SLC9A9, PRKG1, MYCT1, GGTA1P, CRBN, MMRN1, MBNL1, RP11-632K20.7, PRKAR2B, JAM3, FGFR1OP2, LYPLAL1, GSAP, ARHGAP6, PCGF5, GUCY1B1, SNAP23, SH3BGRL2, NPL, SH3BGRL, LAMP5, FLI1, TLK1,
NT5C3AP1, CNST, SAXO6, TM6SF1, PIP4P2, LEPROT, PCMTD1, MEF2C, CAVIN2, PRIMPOL, TAL1, ZBTB14, RHOBTB1, BEX4, NIPSNAP3B, H1-6, ARL15, BBOF1, HACD4, TBXAS1, SELP, ZFAND1, WIPF1, PLEK, MPP1,
MIER1, PDE5A, ADD3, RAP1B, AC007906.1, AVPR1A, BNIP3L, PAIP2, ASS1P1, FCER1G, NCOA4, GAB3, SPX, PROS1, ARMC3, ARHGAP18, MORC1, B2M, MAX, SUCNR1, F13A1, TBC1D15, AC006116.22, BANK1, BIN2,
MEIS1, LIMS1, FAM81B, TRBV28, AC006116.14, PPBP, PTP4A2P2, NEXN, PKHD1L1, SKAP2, CFAP161, VN1R110P, PCNP, BNIP2, HEMGN, PPM1A, EFHC2, ARL6IP5, PPBPP2, KIF2A, RP11-578F21.9, GSTA6P, ZNF438, AL078584.1, MARCHF2,
STX7, MPIG6B, BTK, RHBDD1, RGS6, NT5C3A, RP11-1180F24.1, EGF, RRM2P3, P2RY12, GNG11, LOC100421166, LY6G6F, GRAP2, CLEC1B, RGS18, RCBTB2, XXBAC-BPG32J3.20, LGALS12, CGRRF1, TRIM40, RP11-798K23.5, CLEC12A, GNAZ, TNFSF4,
RP11-142C4.5, ALOX12, OR2B2, DAPP1, RUFY1, MTFR1L, CMTM2, RAB4A, MTURN, CXCR2P1, CARD16, ATE1, FBXL5, PTGS1, GLYATL1P1, MTRNR2L7, SCGB1C1, CCDC175, XK, ITGB3, ACRBP, MAPRE2, SCFD2, MOB1B, RCHY1,
NAT8B, P2RX1, FAM30B, SCGB1C2, SLFN14, NT5M, RP3-370M22.8, ARLN, CEP44, GLYATL1P2, PGBD4P1, FRMD3, ARMC8, ENKUR, JAK2, MFSD1, TREML1, LSMEM1, CABP5, TRBV7-5, AC093616.4, RSU1, WHAMMP2, MYOM1, SWT1,
MLH3, ACCSL, ELOVL7, BMP6, ZEB2, BEND2, PF4, ZNF271P, PLA2G12A, MCTP1, LGALSL, LCA5, GP1BA, DYNLT5, MFSD2B, LY6G6D, MTMR10, PIP4K2A, E2F6P4, SEPTIN7, CMTM5, DUSP22, RGS10, SNCA, RAB37,
ANKRD55, ANKRD28, WASHC3, YPEL5, AC006116.27, TUBB1, ZMYND12, CELF2, OR2B6, PGRMC1, TMEM140, H2BC16P, DDX11L10, GFI1B, DNM3, F8, PTCRA, SNRPN, CTD-3092A11.3, TRBV5-4, PRUNE1, GATA1, RNF11, CD244, MMD,
MCEMP1, TBPL1, SUSD1, FAXDC2, CGGBP1, HBQ1, RIOK3, RP11-231C18.3, KIF28P, GP9, NAPB, CCT6A2P, TP53TG3D, TRPC2, CCDC28A, NFE2, NDUFA5, MPL, GNG8, C6orf62, VAMP7, GPR18, DDX11L2, CDH20, DDX11L9,
H2AC6, NCBP2L, OST4, CPED1, C9orf72, ICAM2, RP5-1055C14.6, PF4V1, RAB33A, TMEM219, TTC33, ANKDD1B, SHOC2, SCP2, NPPA, ANGPT1, TSPAN2, KLRA1P, TENT2, FAM30C, OR2W3, TSC22D1, DAMA-236L13.19, TLR5, GP6,
MAP3K7CL, RPL23AP49, SSX2IP, NMNAT3, GP5, MYZAP, RP11-578C11.2, N4BP2L1, SMIM3, EIF1B, CCT6A3P, PXT1, SPANXN4, OR2L13, GCSAML, DENND4C, LUC7L2, ERLN, DCLRE1A, ENTHD1, H3P16, PLEKHA8P1, PPP1R2P1, MED12L, TMSB4Y
